Organism: Escherichia coli K-12
Source: Gene Ontology annotations
Aspect: cellular component
Evidence codes: IDA direct assay

Genes annotated directly (1):
- fis (DNA-binding transcriptional dual regulator Fis): part of, IDA PMID:10320479

GO term: nucleosome
A complex comprised of DNA wound around a multisubunit core and associated proteins, which forms the primary packing unit of DNA into higher order structures.
Identifier: GO:0000786
Parent terms: is a protein-DNA complex; part of chromatin
